Organism: Homo sapiens
Source: Enrichr library Rummagene kinases
Set type: gene sets mined from supplementary tables of open-access papers
Resource: https://rummagene.com/

Genes (75):
NHSL1 FOXO3 TMTC1 CERS6 ZNF462 ACTA1 BMP2 TNS3 BACH2 ABTB2 DENND3 LRFN4 KALRN DOCK9 CLMN EGFR NCKIPSD KCNB1 PTGDR2 ADARB2 SCN7A FOXO1 IL1RAPL2 ABCA6 KLF15
ZNF471 METRNL LAMA2 MERTK RCAN2 MTSS1 DNAI4 PPM1H SLC38A11 ATP10A KCNAB1 ATP10D ANKS1A HAPLN2 PLXDC2 SLC6A1 FLT1 ADIPOR2 LAMB1 PID1 FKBP5 RPS6KA2 NFASC DOK6 CARMIL1
KLF7 SLC25A34 MOB3B AFF3 SPSB1 BICC1 ABCA5 PTPN13 RAPGEF5 ATOSA KCNQ3 ZBTB16 NRK RASAL2 RNF115 ICA1L CPM STOX2 NPPA ZNF704 TCF15 CTDSPL NPPB FBXO32 NCOA3

Gene list: PMC9528698-NIHMS1835045-supplement-Supp Table 28 10.xlsx-TTN control-Gene TTN
Study: PMC9528698
